Organism: Homo sapiens
Source: Harmonizome dataset GO Biological Process Annotations 2023
Set type: biological process
Association: gene-biological process associations from curated gene annotations
Measurement: association by literature curation

Genes (27):
- ARL8B (ARF like GTPase 8B)
- CLTRN (collectrin, amino acid transport regulator)
- DOC2B (double C2 domain beta)
- PPP3CB (protein phosphatase 3 catalytic subunit beta)
- RAB3A (RAB3A, member RAS oncogene family)
- RIMS1 (regulating synaptic membrane exocytosis 1)
- RIMS2 (regulating synaptic membrane exocytosis 2)
- RIMS3 (regulating synaptic membrane exocytosis 3)
- RIMS4 (regulating synaptic membrane exocytosis 4)
- SCIN (scinderin)
- SDF4 (stromal cell derived factor 4)
- SYT1 (synaptotagmin 1)
- SYT10 (synaptotagmin 10)
- SYT11 (synaptotagmin 11)
- SYT13 (synaptotagmin 13)
- SYT15 (synaptotagmin 15)
- SYT17 (synaptotagmin 17)
- SYT2 (synaptotagmin 2)
- SYT3 (synaptotagmin 3)
- SYT4 (synaptotagmin 4)
- SYT5 (synaptotagmin 5)
- SYT6 (synaptotagmin 6)
- SYT7 (synaptotagmin 7)
- SYT8 (synaptotagmin 8)
- SYT9 (synaptotagmin 9)
- VAMP2 (vesicle associated membrane protein 2)
- VAMP7 (vesicle associated membrane protein 7)

Gene list: calcium-ion regulated exocytosis
The release of intracellular molecules (e.g. hormones, matrix proteins) contained within a membrane-bounded vesicle by fusion of the vesicle with the plasma membrane of a cell, requiring the presence of calcium ions. (Gene Ontology, GO_0017156)
Link: http://amigo.geneontology.org/amigo/term/GO_0017156
